Gene set: Transcription of E2F targets under negative control by p107 (RBL1) and p130 (RBL2) in complex with HDAC1
Species: Homo sapiens
Database: Harmonizome dataset Reactome Pathways 2024
Link: https://reactome.org/PathwayBrowser/#/R-HSA-1362300
Set type: pathway
Association: protein-pathway associations from curated pathways
Measurement: association by literature curation

Genes (16):
CCNA2, CDK1, E2F1, E2F4, E2F5, HDAC1, LIN37, LIN52, LIN54, LIN9, MYBL2, RBBP4, RBL1, RBL2, TFDP1, TFDP2
